Organism: Homo sapiens
Source: Rat Genome Database disease ontology annotations
Evidence codes: IAGP association of genotype and phenotype

Genes annotated directly (1):
- FBLN5 (fibulin 5): IAGP from ClinVar; IAGP from OMIM; IAGP from ClinVar PMID:16652333; 3 more

Disease: autosomal dominant cutis laxa 2
An autosomal dominant cutis laxa that has material basis in heterozygous mutation in the FBLN5 gene on chromosome 14q32.
Identifier: DOID:0070136
Synonyms: ADCL2
Parent terms: is a autosomal dominant cutis laxa
